Gene list: Vascular Smooth Muscle Hyperplasia MP:0005489
Species: Mus musculus
Database: Enrichr library MGI Mammalian Phenotype Level 4 2024
Set type: genes associated with a phenotype
Resource: http://www.informatics.jax.org/

Genes (10):
REN, Bmal1, Itga7, Pgr, Serpind1, Vav2, Thbs1, Prkcd, Agt, Efemp2
